Organism: Gallus gallus
Source: Gene Ontology annotations
Aspect: biological process
Evidence codes: IEA electronic annotation

Genes annotated directly (1):
- CD36 (CD36 molecule): involved in, IEA

GO term: oxidised low-density lipoprotein particle clearance
The process in which an oxidised low-density lipoprotein particle is removed from the blood via receptor-mediated endocytosis and its constituent parts degraded.
Identifier: GO:0150024
Synonyms: ox-LDL particle clearance; oxidised LDL particle clearance; oxidized LDL particle clearance; oxidized low-density lipoprotein particle clearance; oxLDL particle clearance
Parent terms: is a plasma lipoprotein particle clearance
